# ZNF584 (zinc finger protein 584)

Organism: Homo sapiens
Source: ChEA3 tissue library, osteoblast
Content: genes co-expressed with the factor in samples of this tissue

Co-expressed genes (300):
DIS3L2, THAP4, RBM23, FEM1A, RAD51D, UBOX5, RNF19B, STAR, TFAP4, XKR5, CRCP, AP5S1, SFXN5, STEEP1, TRIM26, RRP12, MFN2, MED9, DDX54, RABEP2, DHODH, AACS, ZNF200, TRMT2B, CTD-2651B20.4,
TYRO3, SUOX, C12orf43, SLC66A1, ZNF574, MTG2, RP4-682E18.1, OPA3, GFOD2, PLEKHG6, PELI3, GUCD1, GPATCH3, CNBD2, RTBDN, C19orf84, DFFA, TRPM1, RCL1, CTSW, SPHK1, LRWD1, ZSCAN5A, AP1M1, PPP4C,
FLT3, AL353662.1, ZNF669, FZR1, SLC37A2, SLC19A3, ZNF321P, SIGLEC14, PPARGC1B, CARD11, POLR2E, ABCF1, ZNF726, RP1-76C18.1, RP11-719K4.7, ZNF99, TTLL5, XRN2, KATNB1, SPMIP9, MRLN, CCDC157, LAT2, XRCC1, MOCS3,
ABCC13, TARS2, MFSD2B, RRP1, MUTYH, KIFC3, DEPDC5, STK31, GAST, ADRM1, RP11-188P8.3, KLK13, ZNF500, ZPR1, GUCY2D, SLC52A1, ZNF346, WDR12, IFNL1, CPB1, SPDEF, CDH16, MAG, GBP5, CHMP1A,
SPINDOC, FAM9B, TMCO5A, NCKAP1L, DMAC2, TUBGCP2, NEUROG1, ADIG, DNAJC19P6, MTFMT, RP11-720N19.1, SHF, FASTKD4, RP11-12A20.7, PEX26, BMS1P17, RP11-1023L17.2, ZNF90, PINLYP, ZBTB3, DCDC1, TRIM43, CPNE6, PRR19, RPUSD1,
PRDM7, RFT1, GADL1, PRRG4, TTC7B, RP11-452D2.2, CTD-2110K23.1, CASP10, AEN, MFSD6L, RRP7A, MECR, CABP1, SSX5, HELB, PPP1R37, IKBKE, NFAM1, VPS18, AL596220.1, OPN1MW, INAVA, TRMT61A, FBXW10, ATP10B,
RP11-346C16.6, RP11-613G13.1, RP11-460G11.2, SLC2A7, OR4D1, ZNF483, HMGB1P28, SPAG11A, C19orf47, BAP1, LRRC74B, ASGR1, RNF222, BDH1, IDO2, AMBRA1, ALG1L15P, DRAXIN, PDE4DIPP4, YBX1P9, KRT18P1, DNAH2, RP11-221H10.1, KIF6, RDH16,
NDUFB9P1, PGAM5, RSPH6A, ATG2A, HSD17B2, SPTB, FA2H, RNF40, PELP1, GPR12, IGKV1-33, RP11-116O11.2, RABL6, FANCE, TRUB2, AL365202.1, ABCB5, YBX1P7, PUF60, OPN1LW, RP11-270M14.1, RP11-398A8.1, NOP9, HBM, PLEKHD1,
HMGN1P12, OR2AT4, SIGLEC11, RPL29P25, ABCC9, ADAM18, INSL6, RP13-279N23.2, FCHO1, MAP3K11, AK7, CCDC27, KYNU, TMEM154, SPMIP5, PES1, AL023806.1, ACTL6B, MTMR14, GPR37L1, OTOP1, HTN3, DNAAF6, E2F3P2, MUC17,
STARD8, GUCY2GP, SFN, RP11-322L17.1, C16orf82, SPG21, RP1-85D24.3, AC009945.4, DEDD, PRMT8, ITK, LINC02898, RBBP8NL, MTCO1P4, RP11-399F4.1, RP4-717M23.2, MUC5B, PTCHD1, NUTM1, FCMR, AC004953.1, CYP3A5, SUPT5H, CLN3, DHX30,
RP11-809N15.3, ADGRD2, RP11-74M13.5, ZNF48, TBL3, SMIM31, DAXX, NAIF1, CIAO3, MAST1, RP11-12A20.6, KCNK5, TSEN2P1, ACP4, MTRFR, AC013444.1, ESS2, AKR1B15, TSPAN10, MS4A8, AP001331.1, MAPKBP1, HNF1A, ANXA13, C8A,
RP11-74M13.4, ELK1, CLEC4M, ZNF554, TCF25, ZNF385C, AC009060.1, SNAP47, PPP2R1A, EFCC1, RP3-492P14.2, LSM3P2, ADGRF1, KRT8P40, PRODH2, RP11-124D2.7, ACOXL, HMGB3P18, DVL2, NOTCH4, CES3, HNRNPF, VCX, STMND1, MUC12
